Disease: Mendelian susceptibility to mycobacterial diseases due to complete IL12RB1 deficiency
Species: Homo sapiens
Database: Orphanet rare diseases and associated genes
Description: Mendelian susceptibility to mycobacterial diseases (MSMD) due to complete interleukin-12 receptor subunit beta-1 (IL12RB1) deficiency is a genetic variant of MSMD characterized by mild bacillus Calmette-Guérin (BCG) infections and recurrent Salmonella infections.
Identifier: ORPHA:319552
Parent terms: is a Autosomal recessive mendelian susceptibility to mycobacterial diseases due to a complete deficiency

Associated genes (1):
- IL12RB1 (interleukin 12 receptor subunit beta 1): disease-causing germline mutation(s)
